# vacuole organization

Organism: Danio rerio
Source: ZFIN single-gene phenotypes, by affected structure or process
Aspect: biological process

A process that is carried out at the cellular level which results in the assembly, arrangement of constituent parts, or disassembly of a vacuole.

Genes whose perturbation gives this phenotype (1):
- krit1 (KRIT1 ankyrin repeat containing): (process quality) krit1<ty219c/ty219c>; y1Tg (AB) ZDB-PUB-101018-2

Further genes annotated to more specific terms (16):
- atg5 (ATG5 autophagy related 5 homolog (S. cerevisiae))
- atg7 (ATG7 autophagy related 7 homolog (S. cerevisiae))
- atp6v0a1a (ATPase H+ transporting V0 subunit a1a)
- atp6v0ca (ATPase H+ transporting V0 subunit ca)
- atp6v1e1b (ATPase H+ transporting V1 subunit E1b)
- atp6v1f (ATPase H+ transporting V1 subunit F)
- cav1 (caveolin 1)
- cltca (clathrin, heavy chain a (Hc))
- dstyk (dual serine/threonine and tyrosine protein kinase)
- myo5b (myosin VB)
- rhs
- unm_tku3
- vps11 (VPS11 core subunit of CORVET and HOPS complexes)
- vps16 (VPS16 core subunit of CORVET and HOPS complexes)
- vps18 (VPS18 core subunit of CORVET and HOPS complexes)
- vps39 (VPS39 subunit of HOPS complex)

Identifier: GO:0007033
Synonyms: vacuole organisation
Parent terms: is a organelle organization
Child terms with annotated genes: notochord cell vacuolation (9); lytic vacuole organization (5); autophagosome organization (2)
